Gene set: mmu-miR-674-5p
Species: Mus musculus
Database: Enrichr library miRTarBase 2017
Set type: experimentally supported targets of a microRNA
Resource: http://mirtarbase.mbc.nctu.edu.tw/

Genes (83):
Ccr9, Aipl1, Ankfy1, Anks1b, Arl16, Asxl2, Atrn, Bach2, Banp, Brip1, Ccdc25, Cenpf, Cflar, Churc1, Commd7, Comt, Cpne9, Cx3cr1, Cxcr2, Cyp2e1, Dcaf4, Ddx3x, Dennd5b, Dph5, Exosc2,
Golm2, HLA-E, Il15ra, Irak1, Lcmt2, Loxl2, Magt1, Med22, Mfsd11, Mfsd2b, Mpv17l, Myh10, Myo1c, Nip7, Nol3, Nup133, Ogdh, Pbld1, Pcsk6, Pla2g4b, Pola2, Polr2l, Ppil4, Ppm1k, Ppp2r2c,
Mbp, Prps2, Rab33b, Rbbp4, Rbm34, Rin1, Rmi2, Rpl7l1, Sap18, Sh3rf3, Slc22a15, Slc23a1, Slc25a5, Slc7a14, Slfn5, Spc24, Srp72, Ssr1, Synrg, Tapbpl, Tbc1d24, Tmem69, Tspan15, Tyk2, Ubp1,
Vwa5a, Wdr89, Ypel2, Ywhag, Zfp202, ZNF267, ZNF605, Zyg11b
